# negative regulation by virus of viral protein levels in host cell (GO:0046725)

Organism: Mus musculus
Source: miEAA, GO Annotations indirect mature

microRNAs (21):
- mmu-miR-3089-5p
- mmu-miR-5110
- mmu-miR-709
- mmu-miR-467g
- mmu-miR-351-5p
- mmu-miR-3102-3p
- mmu-miR-125b-5p
- mmu-miR-3082-3p
- mmu-miR-146a-5p
- mmu-miR-466a-3p
- mmu-miR-466e-3p
- mmu-miR-125a-5p
- mmu-miR-23a-3p
- mmu-miR-1195
- mmu-miR-297b-3p
- mmu-miR-466n-3p
- mmu-miR-669m-3p
- mmu-miR-19b-3p
- mmu-miR-466d-3p
- mmu-miR-875-5p
- mmu-miR-669f-3p
